Organism: Homo sapiens
Source: Human Phenotype Ontology gene annotations

Genes with this phenotype in their diseases (10):
- LITAF (lipopolysaccharide induced TNF factor): Charcot-Marie-Tooth disease type 1C (OMIM:601098, 2/2)
- FDXR (ferredoxin reductase): multiple mitochondrial dysfunctions syndrome 9B (OMIM:620887, 1/1)
- RFC1 (replication factor C subunit 1): cerebellar ataxia with neuropathy and bilateral vestibular areflexia syndrome (OMIM:614575, 8/8)
- SBF2 (SET binding factor 2): Charcot-Marie-Tooth disease type 4B2 (ORPHA:99956, very frequent)
- TRPV4 (transient receptor potential cation channel subfamily V member 4): Charcot-Marie-Tooth disease axonal type 2C (OMIM:606071)
- GDAP1 (ganglioside induced differentiation associated protein 1): Charcot-Marie-Tooth disease, axonal, with vocal cord paresis, autosomal recessive (OMIM:607706)
- MPV17 (mitochondrial inner membrane protein MPV17): Charcot-Marie-Tooth disease, axonal, type 2EE (OMIM:618400)
- HK1 (hexokinase 1): Charcot-Marie-Tooth disease type 4G (ORPHA:99953, very frequent)
- MORC2 (MORC family CW-type zinc finger 2): Autosomal dominant Charcot-Marie-Tooth disease type 2Z (ORPHA:466768, frequent)
- NEFL (neurofilament light chain): Charcot-Marie-Tooth disease type 2E (OMIM:607684, 1/2)

Phenotype: Decreased distal sensory nerve action potential
A reduction in the amplitude of sensory nerve action potential in distal nerve segments. This feature is measured by nerve conduction studies.
Identifier: HP:0007230
Parent terms: is a Decreased amplitude of sensory action potentials
